Organism: Homo sapiens
Source: CellMarker 2.0
Tissue: Undefined
Condition: Ovarian Cancer

Marker genes (1):
- MUC16 (mucin 16, cell surface associated): reported as CA125; experiment (PMID 30948809)

Cell type: Cancer cell, Undefined, Ovarian Cancer
Cell Ontology: CL:0001064
Papers: Low-cost thermophoretic profiling of extracellular-vesicle surface proteins for the early detection and classification of cancers. Nature biomedical engineering 2019 (PMID 30948809)
